Organism: Homo sapiens
Source: Orphanet rare diseases and associated genes

Associated genes (1):
- DGUOK (deoxyguanosine kinase): disease-causing germline mutation(s), PMID:23043144

Disease: Adult-onset multiple mitochondrial DNA deletion syndrome due to DGUOK deficiency
An extremely rare multiple mitochondrial DNA deletion syndrome with markedly decreased deoxyguanosine kinase (DGUOK) activity in skeletal muscle characterized by a highly variable phenotype. Clinical manifestations include progressive external ophthalmoplegia, mitochondrial myopathy, recurrent rhabdomyolysis, lower motor neuron disease, mild cognitive impairment, sensory axonal neuropathy, optic atrophy, ataxia, hypogonadism and/or parkinsonism.
Identifier: ORPHA:329314
Parent terms: is a Multiple mitochondrial DNA deletion syndrome; is a Neurometabolic disease; is a Mitochondrial myopathy
